Vibratory urticaria
Homo sapiens, DisGeNET, all sources

UMLS: C0157743
Class: Disease or Syndrome

Score 0.3 or more (1):
ADGRE2

Score below 0.1, mostly text-mined (9):
ADRA1A, ADRA2B, BRS3, EDNRA, GPR42, SSTR4, LPAR2, CXCR6, ACKR3
